Gene list: E2F7
Species: Homo sapiens
Database: Harmonizome dataset JASPAR Predicted Human Transcription Factor Targets 2025
Description: E2F transcription factor 7. E2F transcription factors, such as E2F7, play an essential role in the regulation of cell cycle progression (Di Stefano et al., 2003 [PubMed 14633988]).[supplied by OMIM, May 2008] (NCBI Entrez Gene Database, 144455)
Link: https://ncbi.nlm.nih.gov/gene/144455
Set type: transcription factor
Association: target gene-transcription factor associations predicted using known transcription factor binding site motifs
Measurement: association by computational motif search

Genes (2500):
H4C15 SLC39A13-AS1 H3C7 H2AL3 GTPBP6 H2BC4 ARPC4-TTLL3 OR4M2B PITRM1 FSHR SIX1 IZUMO3 MOGAT2 CNTN1 ZMAT4 MCM5 RPS10 H2AC11 RBL1 TBPL1 GPX8 BLOC1S2 VWF MPP4 TDRD3
ZNF284 MPZ RPL36AL KCNH8 SMG5 FIBIN NUDT19 RAB33B BPIFC OPRM1 GJA5 TSLIG1 RBBP4 HECA SOCS4 AKR1C8 MAP7D3 INTS5 MYOCD GPR19 GTF2IRD2B RACK1 VIM AHSG CCL15
NSMCE2 WASHC5 BEX2 HPSE SGO1 HSD17B4 MDFIC2 NDUFB9 SFXN4 PM20D1 SLC19A1 ARPP19 PRKG1 DNAJC9 NXPE1 SLC16A7 ZIM3 MCMBP WRAP53 MED12 PARP1 SYCP1 BCL11B TTLL10 ZNF197
SYTL3 TYK2 UNC13C SPRR2B SPRR2G HAO2 SAA2 PNLIP TMEM79 PTHLH R3HDM1 ZRANB3 TTF1 SMIM18 NF2 ZNF83 RBM14-RBM4 LTBP4 MLF1 MMP1 ABCB11 ABCA9 RIGI POTEE SMC4
LRRC17 ZNF486 KCTD10 UBE3B G6PC2 CLRN3 PJA1 AOX1 TADA3 LRP12 TAS2R31 SERPINA2 MAD2L1 MGP EIF4A3 CCDC77 KDM5A OSGEPL1 WWTR1 ERG28 FRMD6 PDE10A PCDHGB1 SHMT2 MOCS1
HORMAD1 RCC2 SEC61A1 PMEPA1 PRMT5 SLC23A1 NFKBID LRRC69 ANKHD1-EIF4EBP3 ANKHD1 PDCD1LG2 DCBLD2 E2F7 GRB2 MMP8 DNAJC21 DDX23 LINC02210-CRHR1 PLAG1 PXMP2 FOXN3 BRD8 KIF20A HELT FLAD1
USP49 EEF1AKMT4-ECE2 HEATR4 COPB1 DLL1 ZIC1 NNAT MAPRE2 CNTN3 TMEM156 KCNA4 JCHAIN LNX2 HEMGN PTPN21 UBE2S SP8 GRM1 UQCC1 SPART GRIPAP1 HSFY1 HIVEP1 ZNF391 IFITM10
NPRL2 C1QTNF6 ETFRF1 TRAF3IP3 H3C13 KLHDC1 ZCWPW1 DCN IDO1 UBA6 CDCA7L TRPM7 BRIP1 FOLR2 SPATA31F3 SEC23IP RNF168 MASTL PRR5L GPR88 TMUB2 ANKRD44 HNRNPA1 CBX5 SLC22A25
AGL CDH19 NCOA4 POLR1B SHD UXT DIRAS3 LIAS RPL9 HMGA1 CD68 RGMB KCTD14 ZUP1 CDR2 CSMD3 AUNIP WDR49 FANCD2OS ARHGAP18 AGR2 RPS10-NUDT3 TREML4 TNP1 KLHL20
RNASE3 TEX10 SH3D19 ABHD4 RRN3 OCLN MMP13 ZNF445 DECR1 PIK3C2A MMP16 CALB1 CPA4 DEFB125 KDM5D SCLT1 ANKRD13C LAGE3 HAUS6 FAM216B LLGL1 SCN2A TTPA S100A9 PRDX5
OR6A2 CCDC85A LGALS9C CSRP1 KCNJ8 SUPT3H STK11 FSCB PRDM13 SND1 ZNF212 TOGARAM2 FAM13B GNRH2 LDHD OGA DCP1B MEOX2 ZBTB40 GOLT1B RECQL FGR ARID2 TM2D2 VTA1
TEX11 HOXA6 KRT24 BUB1B-PAK6 DDX27 CILK1 TCEAL5 CHAC2 GOLGA1 MCF2 REEP1 MBIP UTP18 SLC12A5 PLOD2 STRADB SLFNL1 MIS12 H2AC4 HOXD11 TMEM69 ARHGAP11A IL20 OR5H6 ATP1B1
ZBTB6 CHMP1B CDC16 GPBP1L1 NTPCR FOXR2 OR2T10 FABP4 ICOS ADGRL2 HSFY2 TBX15 CCNL2 MAGI2 HSD17B14 CCDC92 PCDHAC1 SPRR2F RNPC3 OR8J2 KIF21B VPS13B RPL5 PHC3 KCNE2
RGS1 REPIN1 SLC25A21 ASDURF LIMS2 EXTL1 HLA-DRB5 PRNP EEF2 OR6C76 SPMIP7 ARMCX2 LCE3B BCL9 CSKMT SYNE1 SSX5 ZNF76 OR4M1 TGIF1 RABIF CFHR1 HOOK3 HOXC5 STON1-GTF2A1L
ZNF8 DEFB105A TMT1A HSPA4L RARB OR14C36 MYOT TAS2R43 CLEC1B TAS2R46 RBFOX2 CSDE1 BFSP1 DSTN XAGE3 TSHZ1 CHRM5 ARPIN-AP3S2 CNBP TNFRSF1A NUAK2 PCDHGC4 OR8G3 KCNA10 UBL3
ZC3HAV1L MACROH2A2 IQCF1 PSG8 ART4 NEB GPR31 NUTM2G KRTAP13-1 OTP ZNF234 MTHFD1 ANGPTL3 NUDT5 CDC123 MIGA1 ZFAND3 ZC3H12D TUBA1B HMGB2 MT2A TECPR2 CINP OR5W2 CATSPER4
KIAA0408 POLR1D DNAH8 OR52N2 OSBPL11 TMX3 CCDC102B DEFB126 SEC22C DAXX NDUFAF6 LAYN OR6Q1 CSN1S1 LOC100288966 SOS1 CXCL1 CCKAR CA10 OMD SLC38A1 E2F2 TRIM43B TAF1A DENND4C
COL5A3 DYNAP PCNX4 KRT74 POTEB3 ADIPOR1 DSCAM ATG4C HABP4 ARGLU1 AP2S1 FUT5 RFC3 TENT2 TCEANC TRANK1 MARCHF5 MGAT4A CENPU RSL24D1 SLC18B1 SGCZ CASP8AP2 SUMF2 KRTAP3-2
SNX10 TRIM46 RASSF3 ATAT1 SNRPB NOTCH2NLB KLF1 FLOT1 CITED1 NRM TLL1 CCNT1 ADH7 GDPD4 CDH17 ZNF77 LAMP1 INPP4A TCEAL8 ZNF343 KRIT1 ANKIB1 HPD BHMT GINM1
REPS1 PAIP1 CLDN17 TRIM14 FRMD7 ZNF260 ANKUB1 BLCAP ZNF334 CENATAC CEP192 CAV1 MINDY2 TAAR1 SIN3A POLR1F MYLK4 CR2 KRT27 YBX1 PECAM1 ATF7 KDSR-DT OOSP4B TGIF2
TRA2A SBNO1 ATP13A4 MBD3L4 KIAA1217 COPS7A RTCA ADAMTS20 TOX4 RNASEK PODN MORF4L1 VN1R4 ILRUN OR2K2 IWS1 SETDB2 ZNF366 FAM153A CCN5 XRCC4 GGPS1 PAFAH1B1 MUS81 MRAS
HECTD2 ZNF2 AIG1 PFDN5 NR0B1 UBN1 EFCAB8 RRP9 ZMYND8 TTPAL IVD TAGLN3 SLC38A8 RORB KRT34 PCNX2 POLH XPO5 CA8 FRK OR5F1 TNXB FSTL1 RUFY1 TKTL2
MT1A DYNLT1 RNF41 REXO2 CEP290 PRKD2 DSPP KCNK1 RPSA MSANTD3 SYF2 HIGD2B BBS4 FSIP1 EAF1 HOXD3 TYW5 CSNK1A1L RBM12B PLEKHM3 LDLR SYDE1 HLA-DQB2 STRA8 CENPH
NOMO3 PTPMT1 CATSPER2 PRTN3 MINK1 SMYD3 FMO4 CTAGE8 SFTA2 MC2R DEFB108B STRIT1 CCNT2 GPR25 HGSNAT NUBPL CHRNE CALM2 COL6A3 LHFPL1 RBM3 MYF5 CDC37L1 KRTAP11-1 MAP4K5
NRAS CSNK1A1 DNAAF3 PAFAH1B2 CCAR1 GEMIN7 HOXB4 CPT1A WLS OR12D3 PRPF38B SMLR1 TNFSF11 POC1B-GALNT4 KRTAP10-11 LMOD1 NFIB SCML4 IL17D TRIM38 RMDN2 NPPB TXLNG SLC22A16 GPN2
CASP7 NAPEPLD NSUN7 EXOSC9 RAVER2 LALBA KRTAP23-1 COG6 SUDS3 TECTB ANAPC4 DYNC1I2 MICU1 RHOBTB3 SEC16B TRAPPC10 ALKBH8 PCBP3 RRAD PCDHA7 LRRC37A2 BTG4 HAT1 LDB2 MFSD11
ZNF875 FAM133B LDHB YTHDF2 ZFPM1 ARHGAP1 CYP26B1 COL11A1 SF3B3 COG4 SOX17 PMP2 MYT1L ZNF648 NKAIN3 LY6S-AS1 CPHXL2 ABCB8 PAPOLB ILF2 FGF16 NDUFB6 SLC22A9 ERC2 PCDHB6
FIG4 XKR3 TTR FAR2 AP2B1 INPP5J TAFA2 CYTIP CTSK FCF1 AREL1 UBE2R2 MYH8 SLC6A5 OR10A2 DNAH2 CHORDC1 EEF1B2 METTL16 CENPN TRIM26 FPR1 PDPK1 SYCE1L G3BP1
B4GALT4 TESPA1 OAS3 MPG ALG10B GAK ZNF287 ZNF14 ZNF90 MARF1 TRMO OR10A4 ARL5C POLD2 BOC NSMCE1 RYBP TMEM109 ZWILCH PLEKHA8 LCE5A RNF20 PGAP4 RAB4B MFGE8
FHIT IGSF1 MED16 GPAT3 OSBPL9 UFC1 DDX11 GPR137C DERL2 TMSB15C SPINK2 ARRDC3 OPN3 CLYBL HDLBP RTBDN NRP2 TANC2 LBR SLC40A1 OR10G7 SUCO BTN3A3 LTN1 LBP
GNPNAT1 IFIT5 VSX2 EIF4B RNF180 CMSS1 TCEAL4 SATL1 ZNF711 ROBO1 LAMB4 N4BP2L2 ZDHHC3 OR52B2 GOLGA7 POU1F1 YIPF1 GDNF TADA1 PSMC2 BEX4 PINLYP INSYN2B FAM217A ASPA
PARD3B NHLRC1 ANKRD50 DAND5 ARHGEF33 VAMP1 CLEC7A NEIL2 PRPF38A NT5DC2 SNAP23 PRAMEF26 CUX1 OR51B4 PRKAB1 SH2D3A EIF3CL ARAF SMNDC1 TGDS RHCG ACAA1 FAM3A DPEP2 NUCB2
STK38L ATXN7L3 MED6 C1D CPA5 TOMM20 CHUK NONO ALKBH1 SLIRP FAM53C ARMC8 CSNK2A2 SLC25A15 MNS1 ZNF26 PODXL USP17L10 ZRANB2 PLGLB2 MYOM1 FKBP3 ACTL8 SLPI FOXG1
CATSPERB GOLM2 PCDHA13 RNF212 PICALM CASP10 OR2J3 KIF20B FBXO5 ZP2 NDUFAF5 ITPR3 ZNF433 RBMY1D TAGAP ENPP5 EPCAM VPS35L AFF3 RNF44 GLRX2 FIBP ZNF157 SLCO1B3-SLCO1B7 OR8D4
OR4K2 RNF7 SIAE ARK2N BOLA2B BMP5 GPRC5C UQCRC2 PTPRCAP FAM187A ELOVL7 ADGRF4 RBM27 LRRC38 SLC25A6 USP17L21 USP17L19 USP17L17 USP17L12 USP17L11 USP17L18 ZZZ3 TEX47 HMSD RAB37
GADD45B ATXN7 CAB39L CPXCR1 JCAD LILRB4 SMC3 FXYD6-FXYD2 AP4S1 KRT3 TDRD6 OR5K2 SLITRK3 CYSLTR1 ZCCHC9 ADAM33 NOX3 OR52N1 POU3F4 CXCR6 ECRG4 PRKD1 TES PGK2 KRT23
IQCB1 DMAP1 SLC2A11 PGAP1 KBTBD11 LOC124905743 TAAR9 ASCL3 OR5AC2 AGXT GGA1 SFSWAP RPS23 MAGEB10 RGPD2 NOL10 COPB2 SYT17 SPAG17 GEN1 FAM171A2 HNRNPCL3 OR4D6 GNE POTEF
GPX6 ABHD5 KRT76 BCKDK LGR5 HNRNPCL4 TZMP1 HNRNPCL1 P2RX7 SLC48A1 MBL2 ZNHIT3 GSTA5 VAMP7 IGFL4 GCSAML LPAR4 ENAM REG1A TEX12 MCM6 ZNF239 KCTD5 GARIN2 ELAPOR2
H2AC12 ATP1B2 A2ML1 GPR158 ARID4B ZSCAN5B COX17 PAGE3 TCP11L1 CPNE1 CLUH SP140L SP100 NDUFB11 RNF141 ZBED3 KLHDC10 ZIC3 STK10 WEE1 THAP1 ARSL VDAC2 PDE8B GGT6
FBP1 PRPF39 RFTN1 KRT77 USO1 RBMX PEX5L BLK PANK2 OTX1 UCN3 TPH1 ICE2 TERB1 POU2AF3 RBCK1 ANXA11 ATP10D TMED7-TICAM2 CAGE1 RPL17-C18orf32 ZNF350 IPO8 RAB17 SRSF10
SPOCK3 OVOL3 NCOA3 TGM6 SYN2 COMMD2 HYDIN STK24 C3AR1 AKAP13 EDEM3 FZD6 WASHC3 MAP3K6 ZNRF1 GLRX5 SIRT5 KIAA1143 RD3L CD2BP2 GLYATL1 FAM185A ITGB1 POLE WARS2
CNGB1 ISLR GPNMB ZFP37 PRSS23 CDC50B EPB41L4A MARCHF2 DDTL TRIP4 PCLAF REXO5 METTL2A METTL2B SUMO2 HES7 SNU13 PGC SLC17A3 ARHGAP31 PDE3A LIN52 SLC25A2 PLXDC1 ARR3
SLC35F1 CDA KHSRP THOC2 RND1 CCDC158 INTS4 DTX3L IFITM5 TRHDE ZNF804B CHCHD7 LSM4 PTGES2 ANAPC16 TMEM213 POLA2 SYNDIG1 POLGARF TGM3 TAFA3 DPP9 ZNF510 STXBP5 USP11
SEMA4B ZCCHC7 MAPK3 SUGCT HPCAL1 DCTN4 IRF3 NOXRED1 FMC1-LUC7L2 NTAN1 PCSK1 WDR33 KRTCAP2 CROCC2 FZD1 UBA5 PLS3 ALDH1L1 ELMOD1 GABPB2 ZNF644 CACTIN SDR42E1 MSANTD4 ASB17
NMI STAT5B TMPRSS4 ASPN GPATCH2L VAV3 PIDD1 SERINC3 PLEKHF1 ACTR3 CTCF ZNF598 NPW DIPK2B MED28 ARL8B RBM47 COL6A5 PLIN2 MPHOSPH10 MCEE ZNRF3 MEPCE DHX15 NFKBIL1
PCDHB13 TRIM2 RNF5 FLT3 PTGER4 NHSL3 LAPTM4A DDX59 PRLR SLC2A5 PRAMEF33 SLAIN1 CLDN12 EML2 BPGM TMEM167A FBXO47 AK1 DDX53 DZANK1 OR52E8 SNX22 DEPDC4 SCYL2 ABCB4
AP5Z1 PIGR JAML PSMA5 SPEGNB GGTLC3 SCN2B GUF1 SLC1A7 ADCY8 PCID2 CUL4A FKBP7 RNF103-CHMP3 PLBD1 CCL23 RBP4 LBX2 CDC14C SETD1A CTNNB1 LHX1 NAP1L1 SLC34A2 SESN3
CTXN2 TDRD15 PPIL4 OR2G6 HIF1A GML WDR72 GATAD1 HOXA9 IFIT2 TGFB1 AFM MDH1 VPS45 RAB34 TRAF1 HIP1 ZNF738 IAPP ING4 PPM1B PRP4K FAM81B STX18 DPEP1
OR4N2 AQP8 DDX20 DAOA LEF1 SC5D POLR2K GLYAT SLC38A6 TRMT5 SHROOM1 ZNF490 TMTC4 HNRNPR AICDA MBD5 CNTD1 COA3 NICN1 CLDN25 MLANA ADGRE2 ZNF800 MBD3L5 MTX3
THBS4 DLGAP3 SUCNR1 STARD5 SKAP2 RCAN1 CD40LG DSC3 MICAL3 SLC25A17 GNAT2 TEK CAPRIN1 RNF31 IGFBP1 KLKB1 TMED6 ANXA4 TERF2 VPS4A CLEC12A ARID5B LCE6A ATP5MC1 DUSP13B
PCDHA4 ZPR1 MBNL3 SKOR2 TRMT9B OR2V2 CSTF2T SHCBP1 SH3GLB1 KIFC3 INSL6 CBFA2T2 MTFP1 RGS21 NMT1 ATP8B1 PCSK4 REEP6 OR5M9 ZNF615 LRPAP1 NBEA PAX7 SMCR8 TOP3A
ASB4 GOLPH3L NACA2 OR2G2 SNRK LIPH PPP1R7 MSL3B OCM GTF3C5 ERI3 FLVCR1 CERS6 LPIN1 IFNG RPL15 HSD17B10 ZNF480 TCEAL9 ITFG1 UCK2 PTP4A1 WDFY2 ARL4A HLA-DRB1
DCK HID1 AMER2 MAP1LC3B2 OR5M3 TMTC3 LRRC42 HASPIN GNB1L RTL10 LRRC70 CYP4A11 SPDL1 TNKS2 HDAC1 EIF2B5 ACADL NUDT21 ADO ZMYM1 ZMYM6 CYRIA KRTAP5-3 LRRN1 CT45A1
IRF2 MAGED4 ZSWIM6 LNX1 SAP30 ZDHHC5 LHFPL3 CD2 LRIG3 CHAMP1 HSF2 SYT13 SLU7 PTTG1 ZNF114 ETV3 TRUB2 VPS37B SATB2 ISX SH3YL1 PATE3 RIPK4 TMEM35B OR5AN1
TUBA4B SLC44A4 OR11H6 HIP1R AKAP5 CDK16 PADI1 FAT2 PAPLN WDR77 RBBP9 SYNGR3 RAB12 SPATA19 AKT2 LHFPL5 PPP3R1 GOLT1A CDC25A RNF214 SCGB1C2 RBM17 CBX8 PBX3 CELF1
NDUFS3 S100Z SMIM40 CBX3 VAT1L SIRPA MTCL3 MAST2 NISCH METTL13 OPN5 RHOG KCNJ13 TOMM22 LETMD1 PSMB9 ERVV-1 HTR5A GABPB1 PI4KA LMX1B RGS18 ATP5PF KCTD7 GUCY2F
SCN10A MANBAL DEFB134 CFAP58 CFAP100 TTC9 SEM1 VPREB3 CBR4 RAB11FIP3 MINDY4B KLHL14 TACC2 LCE1B BRINP2 PDCD4 STAU1 SLC8A1 CLEC3A EXOC3L2 SLC20A1 OR13C3 PKHD1 SLC25A31 PRDX1
CACNA1C BAG2 AOC2 TRIM5 OR56A3 POLR3C CROT UTP4 ZNF331 ANP32B AP1S1 SH2D4A RANBP17 UGT2B15 SAP130 OR52E6 AMPD1 IFT43 ZNF99 OR10A6 RBM48 COL12A1 CABCOCO1 MTFR1 TMEM248
LDAF1 RSRC1 KIF2B TCHH NEDD1 UBTF CCDC71 OXR1 GLMN TAF1D MED17 EEF1AKMT3 PRAMEF8 CHEK1 PTGR2 DNAI7 GCAT RAD21 PDGFRL B3GALT1 CPLX3 SOX14 PYROXD1 EPB41L2 SLC2A2
MAGEB6 SHLD1 IL17RD DIO2 CTC1 ANAPC7 NEK10 MTA3 L1CAM OR8G5 ITFG2 LAMC2 ACTR1A TMEM63A HOPX ERICH6B TNPO1 DNAJC5G PCDHB8 GSTA2 PDIK1L TXN2 TM7SF3 GCNT7 VGLL1
CD302 RPS3 NBPF10 IRAK4 DMTN DIO3 H2AZ1 RGS22 RASA2 SASS6 NKTR GDA DHFR2 CHPT1 IRX6 ELMO2 ELMO3 DES SMR3A SSR2 MT3 LITAF IFI27L2 PPP1R17 TMEM87B
MOGAT3 S100A5 ABCA4 OMA1 PA2G4 FKBPL BICRAL MAIP1 OR6C68 VASN LY6H OR1L3 ZNF737 TMC3 ATXN7L3B SNRPN CD5L SPRY2 WDR73 ZNF695 AFF2 HIF1AN PARL ERVV-2 UPF3B
SLC10A1 GTSF1 BSG KMT2A SERTM2 NUMB ADAM9 SLC25A44 ART3 FHL2 TMEM273 SGPP2 LEAP2 IL23R WDR3 OR7A17 LRRC8D FXYD7 MOK NUP88 CD247 RABEP1 GABRE EIF2AK1 MFSD1
ZNF365 GIMAP1 GIMAP1-GIMAP5 BICDL2 DNAH5 ZBBX CPSF7 SDHAF2 CETN1 STOML2 ZNF705G COLEC11 PSMB7 GP9 TLR8 CPEB3 HOATZ ACE2 HOXC9 CLNK OR13C8 LRRTM2 IL18RAP DPM1 KLHL7
MGRN1 PSMA3 GPR6 SNX4 FAM234B ZCCHC18 ZNF471 DEPDC1B ST20-MTHFS CCL25 MKRN3 MT1F GAL3ST3 GABPA OR12D2 IPO9 E2F8 PEX13 FILIP1 MARS2 ZNF787 SLC19A3 OPN1MW3 GATA4 RAB43
RPS14 PRDM1 FKBP14 PIGV IGFL1 ANXA8L1 ZCCHC12 ANKRD61 GRIA3 SNW1 PTGR1 RASAL1 RDH8 PRODH CTNS GJB4 TMPRSS13 KCNA3 DUXB FOXO3B ZNF43 PHB2 EMG1 CHURC1 CHURC1-FNTB
LIMCH1 PCDHB4 CDH4 LIPT1 TSGA10 TAF15 ZNF100 HSD17B11 OR5A1 MEI4 FOXN4 ELAC2 ZNF790 CHMP2B SPINT1 TRIM40 RAB18 ALDH8A1 PLCH1 TAC3 CMC4 SFTPB HSBP1 OR2B8 SMARCA2
TIMMDC1 NLGN4Y ZFHX2 THTPA TMBIM4 TAS1R1 SPEG MAP2K4 FBXO40 P4HA2 LYSMD4 MSS51 ZNF215 ARHGEF40 NDUFS8 FUBP3 WDR88 SMIM11 TMEM272 SLC7A3 GOLGA8G GNA13 NEMP1 RNF146 KCTD6
LPA NRBF2 TRHR CRYBA2 MNMIP1 BCO1 PLA2R1 DNTTIP2 MORF4L2 SPRY1 HOXA2 PCDHB15 RUNX3 GPATCH8 MUC22 GSTM2 HOXC4 TIRAP NMBR GUCA1ANB-GUCA1A CLDN7 PUS10 SFT2D3 PRSS54 GINS3
FGF23 H1-6 NDUFS1 GABRR3 CREB3L4 NIPBL SAMD3 TMEM200A ARMCX6 CBLL2 WSB2 SRMS FNDC11 H2AC7 PPP1R15B ZDHHC7 CPA6 PXDNL GALNT14 PLPPR4 PDCD6 CNMD SPC25 TM2D1 FHAD1
CGB2 CCT7 PRADC1 ARB2A FFAR3 PAGR1 ORC5 ZNF184 S100B ISOC2 EXOSC7 PHC1 LRRC46 MCRIP1 TCERG1L CCDC177 RXFP3 MT1X LAMTOR1 LAMA5 KLHDC2 RUSC1 ZNF460 CCNY UBE2T
FYCO1 RERGL CBARP PSMB8 FMNL1-AS1 ZCCHC4 TEX50 MEA1 PCDHAC2 MYCBP2 TSLIG3B NUDC GPATCH3 BLACAT1 TENT5B IL3 RAB5A EFHB CASP4 AMY2B HSD3B7 FMNL3 KCTD11 TARP GDF3
MTFMT ANXA13 PIP4K2A DMRT3 FLNB CLASP2 PSMC3 EXD1 WNK1 SUMO1 RBM4B PLCL2 CDCA4 UQCRB PABPC1L2A OR7A10 WDR75 BTLA BTG3 SERPINB10 RAB32 RWDD2A MEN1 ATG4D MYH13
ARTN CC2D2A BCKDHA SMOC2 ARHGEF10 UPB1 AP5M1 SLC39A14 IL4R DHFR ESX1 ANKRD42 PITX2 DRD5 ATAD5 PDHX HERC3 MNAT1 PARD3 IQGAP2 PSMA4 LSAMP TAF11L7 TIMM21 S1PR3
SFTPA1 MYLK TMPPE GLB1 THUMPD1 SRCAP PIP4K2B NLRP12 OR6Y1 PCGF2 SOX6 LRCH2 MRRF KCNQ3 ANKRD54 LRCOL1 MAN2A2 MGA ZP4 SLC37A4 GTPBP2 MAD2L1BP TFEC CTAGE6 SRARP
THYN1 TANK DYNLRB2 OR5J2 TBCCD1 SLC9A1 SAMD4B GMFG IGIP LIPM LONP1 CTAGE9 NAGA B3GNT5 SHANK2 IKZF4 ADAMTS12 PEBP1 VSIG10 PBX4 IFNL4 HNRNPK PCDHGB6 ATP2B3 GATA6
GK TMEM175 FAM135B CDK5RAP1 SCEL GRID2 LARS1 NR2E1 GABRA2 CXXC1 GLIPR1 CASD1 DLC1 APOL3 ABI3BP HDHD3 POC1A SLK PRDM11 ZNF613 IGFL3 DNASE2B TOPORS OR2A25 NEBL
ABCC9 SLC30A9 DUSP22 ANKS4B OR5A2 IGSF3 SCHIP1 MTCH1 PODXL2 RGS7BP OR10W1 ADAMTSL1 ZPBP TPSB2 PLEKHA4 DCHS2 NUBP2 LRIF1 MAML2 ZCCHC10 WHAMM SLC35D4 NREP DNAI2 ALDH16A1
CCDC169-SOHLH2 KHDC4 SLC39A11 NCAPG2 CHD4 NUTM1 NOP10 ZFP91 ZNF778 CNOT6L AMH ANP32A CPNE5 CRYBA1 STAM IRF1 DRAXIN SLC9B2 NIFK GTF3C3 TAFA1 PPP1R21 MYOZ2 SEPTIN8 HOXA11
SCGB2A1 AGTPBP1 MDFI PHYH SPON2 CPNE2 CMTM7 DORIP1 TRPV4 CUTC SSU72L2 SSU72L1 SSU72L4 ARHGAP33 CHMP2A WDR5B CCNG1 INSRR PKP2 ACCS HES3 OR5H14 RPA3 PDXDC1 ARID1A
RAET1L PCDHB9 MMACHC PNPLA3 MAT2A CASTOR2 SOD1 IFTAP PCDHGC3 TMEM50A RSRP1 MND1 HMX3 NCKIPSD PAPPA BPNT1 CYP19A1 OR56A5 TMEM71 MTERF1 SERPINB12 ZNHIT6 SLC15A2 ZNF442 GPR137B
SNRPD2 C2CD4D PCNX1 BRWD1 HOXA7 FEM1C MDH1B FASTKD2 CCN3 UCP1 DHRS2 STARD7 MFAP1 KDM3A SERF1A SERF1B RAD9A SNURF CHRD PBRM1 TSPEAR TBP COPZ1 GDI2 RTN3
ZNF564 TAGLN ZNF589 PPP2R1B TF USP33 PRR33 FCSK USP45 GRAMD1C DEFB104A ATOSA SMIM30 OR5L1 USP54 PTX3 TGM5 ANKRD18A CGNL1 TBL1X TRAPPC13 IPO4 SHLD3 SPRR2A TFE3
SDHAF3 ODAM ADAD1 RSPRY1 PSME3IP1 TPTE PLD2 TMEM126B GLRA2 ENKUR BCL2L11 TSSK3 ERLN SAA2-SAA4 ZNF514 USP17L30 USP17L28 USP17L22 USP17L23 USP17L20 USP17L5 USP17L29 USP17L26 USP17L27 USP17L24
USP17L25 USP17L15 USP17L13 HAMP GRIN2B KCNN4 BSDC1 BCLAF3 GJA8 GARIN6 PHKB TMEM232 ZNF180 CRISPLD1 HPSE2 FNTA DLGAP4 PHKG2 SMIM12 ATP1A2 LRFN2 SH3PXD2A DSG2 RPF1 RNF183
CSPG5 NEK2 XRCC6 SDK1 LRCH3 ATP5F1B STRIP2 TBKBP1 FER1L6 DCAKD CSTL1 MBD3L2 TBC1D14 FUS NPM1 ZNF397 SNAI1 EPHA8 HILPDA TNFSF18 TBC1D7 IFI30 CDK2 PROKR1 NCF2
IRF4 ZNF692 PPIP5K2 GIN1 COMT MON1A DHRS7 SLC25A5 MYL2 RMP64 ZMYND11 CCR1 ZNF547 OR2AT4 ARMCX5-GPRASP2 NR2C1 CENPF POLR2M HSPA2 GIMD1 TSPYL5 LEFTY1 SDAD1 IMP4 TXNDC12
BTF3L4 MOV10 TRAPPC1 CNTROB NFIA GRIN3B CLCF1 CMA1 SKA3 MRPL57 NOL11 MUCL1 TRIM56 NSD3 SLC5A10 TNNT3 SEC16A CEP63 OR52E5 GLIS1 LIAT1 TMEM68 LIN9 CLRN2 COL17A1
DOK1 FCGR3B UMAD1 HEY2 NR2E3 XPO1 OR6C65 MMS22L PPIP5K1 FRMD4B XIAP PLP2 PCDHGA12 KRTAP20-1 PDGFC THEMIS SSX7 FHIP1A SLC2A9 GALNT3 ROS1 TRMT2B SRP72 SLC4A4 FNDC9
ZBTB17 TUBB MOGAT1 INSL5 NDUFC2 CHST2 PMS1 HNRNPC OR8H1 SH3BP2 PGAM4 FAM90A26 CNGA3 CFHR2 TRAPPC6A ZNF577 HS3ST3B1 PPP1R26 TIMD4 FAM47E-STBD1 IFT80 CLPB GTF2E2 DMXL1 SMIM7
DHRS7B CENPS-CORT COPRS OR4E1 CCDC93 PSMG4 KCNT1 CHL1 ZNF222 OR4C45 ACOD1 TEX264 TAF7 YIF1B TRMT112 APLP2 BICDL1 MCM10 AP1M1 VPS37C GGA3 NT5C1A TMEM176B CSNK2A2IP SLTM
SNX15 ZNF566 SGF29 SLC25A38 TEX30 DTX4 WFDC13 HSPH1 NXN SYT14 TRPM6 ADIPOQ ZNF557 MBD3L3 KCNN1 ENTREP2 DGAT2L6 FBXL7 SUOX ATP6V0E2 IGSF10 SEC24C COMMD3-BMI1 OR14K1 DMTF1
STYK1 RAP1B OR10A7 LIMS3 CSNK1D CASP12 ZNF383 ZNF585B NUDT12 ZIK1 PPY ZBTB20 GALK1 OR10X1 CLPSL1 RPS6KB2 ADAMTS4 TSPAN19 LRRIQ1 DOP1A WDR36 RDM1 TCEAL6 SLC13A1 KRT12
POLDIP3 ALX1 PMEL GSTK1 TAS2R39 GSC DEFB105B ZNF540 MSI2 OR6P1 DZIP1 ADCY10 DPY30 NTM OR52K2 GNG11 ANXA9 KHDRBS1 LIN37 SOWAHA PPM1K TTC38 CUBN CPAP NTS
TOP2A TNFRSF11B KDM1B TPMT SPINK7 YWHAE SLC26A11 RD3 SPINK1 CXCL3 UTP23 NCOA5 MSMB DST BEND6 OR13A1 ZNF503 COL22A1 PCDHB7 MRPL50 USP50 CYP7B1 FAM216A DLK2 ITGB8
TOPAZ1 ABCA6 GPR63 SH2D1B ARMC3 TYRP1 SFR1 TRPC4 AJUBA MED29 PAF1 IL1B MUSK DACT2 ZNF106 ABHD12B TNR KIF5A SYT9 PLSCR1 PPP1R16B ZNF280C TTC13 ARV1 GBP6
UBE2Z PRXL2A RTTN ZNF665 STK32A ARHGAP9 NAXD PMPCB CYRIB NAE1 TMCO6 PAIP2B CMTR2 CCRL2 WDR44 NDUFA2 COL8A1 MMP12 KMT5B ITGA1 PELO RARRES2 MRPL55 SNRPE SNX18
PRPF18 LRRC4C VMA22 BPIFB2 SLC38A4 DEFB129 NLRP6 POLG2 SPATA16 OR1G1 HACD3 SOAT2 TP53RK MS4A12 OVCH2 PLA2G7 PDRG1 GHITM ANGPTL5 EPN2 CYP2D7 GCFC2 CCDC18 PARP14 SENP1
TMEM154 VPS37A RDH10 GRIA1 TMEM252 LRRC18 FIGN OR10J4 GDF10 SMIM15 VN1R2 ALKBH6 CEP85L TSPY10 SETBP1 GPR62 ACTBL2 OR5P3 OR1J4 CAPZA2 DTNA LSM6 CABS1 EPX SLC17A1
TAF1 PIM2 POFUT3 LECT2 PTGIS SEC23B VWA5B2 TARS3 TUBB2B NDUFV2 H2BC11 TSPAN15 GPR149 TSPAN10 GBP2 STAP1 UBC OR6C74 BLID TAC4 STING1 CIROP CT83 HSPA1B MLPH
